Organism: Homo sapiens
Source: Enrichr library Rummagene kinases
Set type: gene sets mined from supplementary tables of open-access papers
Resource: https://rummagene.com/

Genes (13):
- MUTYH (mutY DNA glycosylase)
- TDG (thymine DNA glycosylase)
- PARP4 (poly(ADP-ribose) polymerase family member 4)
- PARP2 (poly(ADP-ribose) polymerase 2)
- PARP1 (poly(ADP-ribose) polymerase 1)
- PNKP (polynucleotide kinase 3'-phosphatase)
- PARP3 (poly(ADP-ribose) polymerase family member 3)
- POLB (DNA polymerase beta)
- POLD1 (DNA polymerase delta 1, catalytic subunit)
- XRCC1 (X-ray repair cross complementing 1)
- NEIL1 (nei like DNA glycosylase 1)
- APEX1 (apurinic/apyrimidinic endodeoxyribonuclease 1)
- POLE (DNA polymerase epsilon, catalytic subunit)

Gene list: PMC8479169-DataSheet 1.docx-1-Table S2 DDR-related Genes And Functional Pathways Enrolled 5 DDR1
Study: PMC8479169
